Organism: Homo sapiens
Source: Harmonizome

## methotrexate transport
The directed movement of methotrexate, 4-amino-10-methylformic acid, into, out of or within a cell, or between cells, by means of some agent such as a transporter or pore. Methotrexate is a folic acid analogue and a potent competitive inhibitor of dihydrofolate reductase. (Gene Ontology, GO_0051958)
Genes: SLC19A1, SLC46A1

## anterior commissure morphogenesis
Generation of a long process of a CNS neuron, that carries efferent (outgoing) action potentials from the cell body in one half of the cerebral cortex towards target cells in the contralateral half. This axonal process is a member of those that make up the anterior commissure, a small midline fiber tract that lies at the anterior end of the corpus callosum. (Gene Ontology, GO_0021960)
Genes: BHLHE22, FBXO45, NFIB, NR2E1, PLXNA4, TSKU

## menstrual cycle phase
The progression of physiological phases, occurring in the endometrium during the menstrual cycle that recur at regular intervals during the reproductive years. The menstrual cycle is an ovulation cycle where the endometrium is shed if pregnancy does not occur. (Gene Ontology, GO_0022601)
Genes: FOXL2, SFRP1

## cellular response to superoxide
Any process that results in a change in state or activity of a cell (in terms of movement, secretion, enzyme production, gene expression, etc.) as a result of a superoxide stimulus. Superoxide is the anion, oxygen-, formed by addition of one electron to dioxygen (O2) or any compound containing the superoxide anion. (Gene Ontology, GO_0071451)
Genes: ADPRS, PARP1

## foramen ovale closure
The morphogenetic process in which the foramen ovale closes after birth, to prevent blood flow between the right and left atria. In the fetal heart, the foramen ovale allows blood to enter the left atrium from the right atrium. Closure of the foramen ovale after birth stops this blood flow. (Gene Ontology, GO_0035922)
Genes: GJA5, TBX20

## pons maturation
A developmental process, independent of morphogenetic (shape) change, that is required for the pons to attain its fully functional state. The pons lies above the medulla and next to the cerebellum. The pons conveys information about movement from the cerebral hemisphere to the cerebellum. (Gene Ontology, GO_0021586)
Genes: GRIN1

## regulation of sperm motility
Any process that modulates the frequency, rate or extent of sperm motility. (Gene Ontology, GO_1901317)
Genes: PGAM4, RNASE10, SEMG1

## negative regulation of synaptic plasticity
A process that decreases synaptic plasticity, the ability of synapses to change as circumstances require. They may alter function, such as increasing or decreasing their sensitivity, or they may increase or decrease in actual numbers. (Gene Ontology, GO_0031914)
Genes: CDK5, RGS14, RIN1

## female meiosis sister chromatid cohesion
The joining of the sister chromatids of a replicated chromosome along the entire length of the chromosome that occurs during meiosis in a female. (Gene Ontology, GO_0007066)
Genes: RAD51C, STRA8

## response to bacterial lipopeptide
Any process that results in a change in state or activity of an organism (in terms of movement, secretion, enzyme production, gene expression, etc.) as a result of a bacterial lipopeptide stimulus. (Gene Ontology, GO_0070339)
Genes: CD36, TIRAP, TLR1, TLR2, TLR6

## positive regulation of monocyte aggregation
Any process that activates or increases the frequency, rate or extent of monocyte aggregation. (Gene Ontology, GO_1900625)
Genes: CD44, HAS2

## swimming behavior
The response to external or internal stimuli that results in the locomotory process of swimming. Swimming is the self-propelled movement of an organism through the water. (Gene Ontology, GO_0036269)
Genes: IDO1

## pericentric heterochromatin assembly
The assembly of chromatin into heterochromatin that is located adjacent to the CENP-A rich centromere 'central core' and characterized by the modified histone H3K9me3. (Gene Ontology, GO_0031508)
Genes: CENPV, HELLS

## primary alcohol biosynthetic process
The chemical reactions and pathways resulting in the formation of primary alcohols. A primary alcohol is any alcohol in which a hydroxy group, -OH, is attached to a saturated carbon atom which has either three hydrogen atoms attached to it or only one other carbon atom and two hydrogen atoms attached to it. (Gene Ontology, GO_0034309)
Genes: PARK7

## positive regulation of cell fate specification
Any process that activates or enables a cell to adopt a specific fate. (Gene Ontology, GO_0042660)
Genes: FGF2, GFI1, PAX6, WNT3A

## detection of carbohydrate stimulus
The series of events in which a carbohydrate stimulus is received by a cell and converted into a molecular signal. (Gene Ontology, GO_0009730)
Genes: GCK, NKX6-1, PDX1

## aromatic amino acid transport
The directed movement of aromatic amino acids, amino acids with aromatic ring, into, out of or within a cell, or between cells, by means of some agent such as a transporter or pore. (Gene Ontology, GO_0015801)
Genes: OCA2, SLC16A10, SLC36A4, SLC3A2

## pyridine nucleotide salvage
Any process that generates a pyridine nucleotide, a nucleotide characterized by a pyridine derivative as a nitrogen base, from derivatives of them without de novo synthesis. (Gene Ontology, GO_0019365)
Genes: NAPRT

## roof plate formation
The formation of a single row of glia at the dorsal midline of the developing neural tube. This region provides inductive signals for the specification of neuronal cell types and of the specification of neural crest cells. The cells comprising the roof plate are the precursors to radial glial cells. (Gene Ontology, GO_0021509)
Genes: GDF7

## dtmp biosynthetic process
The chemical reactions and pathways resulting in the formation of dTMP, deoxyribosylthymine monophosphate (2'-deoxyribosylthymine 5'-phosphate). (Gene Ontology, GO_0006231)
Genes: TYMS

## positive regulation of melanocyte differentiation
Any process that activates or increases the frequency, rate or extent of melanocyte differentiation. (Gene Ontology, GO_0045636)
Genes: ADAMTS20, ADAMTS9, BCL2, KITLG, ZEB2

## growth involved in symbiotic interaction
The increase in size or mass of an organism occurring when the organism is in a symbiotic interaction. (Gene Ontology, GO_0044110)
Genes: PGLYRP1, PGLYRP2, PGLYRP3, PGLYRP4

## nephron morphogenesis
The process in which the anatomical structures of the nephron are generated and organized. A nephron is the functional unit of the kidney. (Gene Ontology, GO_0072028)
Genes: SIX2, WNT4

## cholesterol biosynthetic process via 24,25-dihydrolanosterol
The chemical reactions and pathways resulting in the formation of cholesterol, cholest-5-en-3 beta-ol, via the intermediate 24,25-dihydrolanosterol. (Gene Ontology, GO_0033488)
Genes: CYP51A1

## chondrocyte morphogenesis
The process in which the structures of a chondrocyte are generated and organized. This process occurs while the initially relatively unspecialized cell is acquiring the specialized features of a chondrocyte. (Gene Ontology, GO_0090171)
Genes: MATN1

## relaxation of skeletal muscle
A process in which the extent of skeletal muscle tissue contraction is reduced. Muscle relaxation involves the removal of calcium from the cytoplasm to the sarcoplasmic reticulum lumen through the action of Ca2+ ATPases. (Gene Ontology, GO_0090076)
Genes: ATP2A1, KCNJ2

## dadp biosynthetic process
The chemical reactions and pathways resulting in the formation of dADP, deoxyadenosine diphosphate (2'-deoxyadenosine 5'-diphosphate). (Gene Ontology, GO_0006173)
Genes: AK5

## metanephric nephron tubule morphogenesis
The process in which the anatomical structures of a metanephric nephron tubule are generated and organized. A metanephric nephron tubule is an epithelial tube that is part of the metanephric nephron, the functional part of the metanephros. (Gene Ontology, GO_0072282)
Genes: HES1, HES5, LGR4, PKD1

## peroxisome transport along microtubule
The directed movement of a peroxisome along a microtubule, mediated by motor proteins. (Gene Ontology, GO_0036250)
Genes: PEX14

## estrogen catabolic process
The chemical reactions and pathways resulting in the breakdown of estrogens, C18 steroid hormones that can stimulate the development of female sexual characteristics. Also found in plants. (Gene Ontology, GO_0006711)
Genes: UGT2B4


Collection: GO Biological Process Annotations 2015
